# Amniotic ectoderm-like cells, Blood

Organism: Homo sapiens
Source: singleCellBase
Tissue: Blood

Markers, PMID 31511693 (1):
TFAP2A

Papers: Controlled modelling of Human epiblast and amnion development using stem cells
